obstructive sleep apnea
Xenopus tropicalis, Alliance of Genome Resources disease annotations

A sleep apnea that is characterized by repeated collapse and obstruction of the upper airway during sleep, which results in reduced airflow (hypopnea) or complete airflow cessation (apnea), oxygen desaturation, and arousals from sleep.

Identifier: DOID:0050848
Synonyms: obstructive sleep apneas; obstructive sleep apnea syndrome; OSAHS; Sleep Apnea Hypopnea Syndrome; upper airway resistance sleep apnea syndrome
Parent terms: is a sleep apnea
Evidence codes: IEA electronic annotation

Associated genes (58):
- nr3c1 (nuclear receptor subfamily 3 group C member 1): marker via orthology, IEA based on NR3C1 (Hsa)
- hcrt (hypocretin (orexin) neuropeptide precursor): marker via orthology, IEA based on HCRT (Hsa)
- ghsr (growth hormone secretagogue receptor): marker via orthology, IEA based on Ghsr (Rno)
- tardbp (TAR DNA binding protein): marker via orthology, IEA based on TARDBP (Hsa)
- ghrl (ghrelin): marker via orthology, IEA based on Ghrl (Rno)
- lep (leptin): marker via orthology, IEA based on LEP (Hsa)
- pla2g7 (phospholipase A2 group VII): marker via orthology, IEA based on PLA2G7 (Hsa)
- ngf (nerve growth factor): marker via orthology, IEA based on NGF (Hsa)
- ptgs2 (prostaglandin-endoperoxide synthase 2): marker via orthology, IEA based on PTGS2 (Hsa)
- bpil (bactericidal permeability increasing protein like): marker via orthology, IEA based on LBP (Hsa)
- bmp7 (bone morphogenetic protein 7, gene 1): implicated via orthology, IEA based on Bmp7 (Mmu)
- vdr (vitamin D receptor): implicated via orthology, IEA based on VDR (Hsa)
- tnfrsf1a (TNF receptor superfamily member 1A): marker via orthology, IEA based on TNFRSF1A (Hsa)
- ptx3 (pentraxin 3): marker via orthology, IEA based on PTX3 (Hsa)
- apcs.2 (amyloid P component, serum, gene 2): implicated via orthology, IEA based on CRP (Hsa)
- nrg1 (neuregulin 1): implicated via orthology, IEA based on NRG1 (Hsa)
- ltc4s.2 (leukotriene C4 synthase, gene 2): marker via orthology, IEA based on LTC4S (Hsa)
- hmox1 (heme oxygenase 1): marker via orthology, IEA based on HMOX1 (Hsa)
- il10 (interleukin 10): marker via orthology, IEA based on Il10 (Rno)
- ace (angiotensin I converting enzyme): implicated via orthology, IEA based on ACE (Hsa) | marker via orthology, IEA based on Ace (Rno)
- gc (group-specific component (vitamin D binding protein)): implicated via orthology, IEA based on GC (Hsa)
- apcs.3 (amyloid P component, serum gene 1): implicated via orthology, IEA based on CRP (Hsa)
- hbe1.2 (hemoglobin subunit epsilon gene 2): implicated via orthology, IEA based on HBB (Hsa)
- bdnf (brain-derived neurotrophic factor): implicated via orthology, IEA based on BDNF (Hsa)
- slc6a4 (solute carrier family 6 (neurotransmitter transporter), member 4): implicated via orthology, IEA based on SLC6A4 (Hsa)
- hbg2 (hemoglobin subunit gamma 2): implicated via orthology, IEA based on HBB (Hsa)
- mapt (microtubule associated protein tau): marker via orthology, IEA based on MAPT (Hsa)
- mmp9.2 (matrix metallopeptidase 9 gene 2): implicated via orthology, IEA based on MMP9 (Hsa) | marker via orthology, IEA based on MMP9 (Hsa)
- LOC100494903 (intercellular adhesion molecule 5): marker via orthology, IEA based on ICAM1 (Hsa)
- ctss (cathepsin S): marker via orthology, IEA based on CTSS (Hsa)
- nos2 (nitric oxide synthase 2): marker via orthology, IEA based on NOS2 (Hsa)
- adora1 (adenosine A1 receptor): implicated via orthology, IEA based on Adora1 (Rno)
- rela (RELA proto-oncogene, NF-kB subunit): marker via orthology, IEA based on RELA (Hsa)
- LOC105946938 (interleukin-1 beta-like): marker via orthology, IEA based on IL1B (Hsa), Il1b (Rno)
- crp.2 (C-reactive protein, pentraxin-related, gene 2): implicated via orthology, IEA based on CRP (Hsa)
- crp.1 (C-reactive protein, pentraxin-related, gene 1): implicated via orthology, IEA based on CRP (Hsa)
- il1b (interleukin 1 beta): marker via orthology, IEA based on IL1B (Hsa), Il1b (Rno)
- cysltr1 (cysteinyl leukotriene receptor 1): marker via orthology, IEA based on CYSLTR1 (Hsa)
- LOC100494743 (intercellular adhesion molecule 5): marker via orthology, IEA based on ICAM1 (Hsa)
- hbe1 (hemoglobin subunit epsilon 1): implicated via orthology, IEA based on HBB (Hsa)
- app (amyloid beta precursor protein): marker via orthology, IEA based on APP (Hsa)
- muc1 (mucin 1, cell surface associated): marker via orthology, IEA based on MUC1 (Hsa)
- XB5745823 (uncharacterized XB5745823): implicated via orthology, IEA based on HBB (Hsa)
- sftpb (surfactant, pulmonary-associated protein B): marker via orthology, IEA based on SFTPB (Hsa)
- il6 (interleukin 6): marker via orthology, IEA based on IL6 (Hsa)
- ednra (endothelin receptor type A): implicated via orthology, IEA based on EDNRA (Hsa) | marker via orthology, IEA based on Ednra (Rno)
- ltc4s (leukotriene C4 synthase, gene 1): marker via orthology, IEA based on LTC4S (Hsa)
- LOC101735171 (hemoglobin subunit beta-2): implicated via orthology, IEA based on HBB (Hsa)
- nos3 (nitric oxide synthase 3): marker via orthology, IEA based on NOS3 (Hsa) | implicated via orthology, IEA based on NOS3 (Hsa)
- lepr (leptin receptor): implicated via orthology, IEA based on LEPR (Hsa)
- adrb1 (adrenoceptor beta 1): implicated via orthology, IEA based on ADRB1 (Hsa)
- edn1 (endothelin 1): implicated via orthology, IEA based on EDN1 (Hsa) | marker via orthology, IEA based on EDN1 (Hsa), Edn1 (Rno)
- tnf (tumor necrosis factor): marker via orthology, IEA based on TNF (Hsa) | implicated via orthology, IEA based on TNF (Hsa)
- serpine1 (serpin peptidase inhibitor, clade E (nexin, plasminogen activator inhibitor type 1), member 1): marker via orthology, IEA based on SERPINE1 (Hsa)
- ntrk1 (neurotrophic receptor tyrosine kinase 1): marker via orthology, IEA based on NTRK1 (Hsa)
- cyba (cytochrome b-245 alpha polypeptide): marker via orthology, IEA based on CYBA (Hsa)
- ccl5 (chemokine (C-C motif) ligand 5): marker via orthology, IEA based on CCL5 (Hsa)
- ghrh (growth hormone releasing hormone): marker via orthology, IEA based on GHRH (Hsa)
